# spondyloepimetaphyseal dysplasia, Li-Shao-Li type

Organism: Homo sapiens
Source: Alliance of Genome Resources disease annotations
Evidence codes: IAGP association of genotype and phenotype

A spondyloepimetaphyseal dysplasia that is characterized by childhood-onset defective skeletal development, including disproportionate short stature with relatively short lower limbs, limited joint flexion, premature osteoarthritis-like changes in weight-bearing joints, and low bone mass and that has material basis in heterozygous mutation in the CCN2 gene on chromosome 6q23.

Associated genes (1):
- CCN2 (cellular communication network factor 2): implicated, IAGP

Identifier: DOID:0051046
Synonyms: SEMDLSL
Parent terms: is a spondyloepimetaphyseal dysplasia
